Relations of Homo sapiens CDK20 in MSigDB transcription factor motif sets, through Pathway Commons

CDK20 has its expression controlled by MIF; MYC; RFX1.